Organism: Danio rerio
Source: Alliance of Genome Resources curated wild-type expression
Aspect: zebrafish anatomy

Genes expressed here (18):
- actn2b (actinin, alpha 2b): (Larval:Day 4, RNA in situ) PMID:19842183; (Larval:Day 5, RNA in situ) PMID:22253474
- actn3a (actinin alpha 3a): (Larval:Day 4, RNA in situ) PMID:19842183
- actn3b (actinin alpha 3b): (Larval:Day 5, RNA in situ) PMID:22253474
- en2a (engrailed homeobox 2a): (Larval:Protruding-mouth, immunohistochemistry) PMID:18338789
- en2b (engrailed homeobox 2b): (Hatching:Long-pec, RNA in situ) PMID:18338789; (Larval:Protruding-mouth, immunohistochemistry) PMID:18338789
- homer1b (homer scaffold protein 1b): (Hatching:Pec-fin, RNA in situ) PMID:23936160
- msc (musculin (activated B-cell factor-1)): (Larval:Protruding-mouth, RNA in situ) PMID:21347725; (Hatching:Pec-fin, RNA in situ) PMID:21347725
- myf5 (myogenic factor 5): (Larval:Protruding-mouth, RNA in situ) PMID:19409884
- myod1 (myogenic differentiation 1): (Hatching:Long-pec, RNA in situ) PMID:21490065
- myog (myogenin): (Hatching:Long-pec, RNA in situ) PMID:21288905
- six1b (SIX homeobox 1b): (Larval:Protruding-mouth, RNA in situ) PMID:19409884
- smyhc2 (slow myosin heavy chain 2): (Larval:Day 4, RNA in situ) PMID:18480160
- smyhc3 (slow myosin heavy chain 3): (Larval:Day 4, RNA in situ) PMID:18480160
- thbs4b (thrombospondin 4b): (Larval:Protruding-mouth, immunohistochemistry) PMID:24941943
- tnnc1b (troponin C type 1b (slow)): (Larval:Day 4, RNA in situ) PMID:18480160
- tnni2a.4 (troponin I type 2a (skeletal, fast), tandem duplicate 4): (Larval:Day 4, RNA in situ) PMID:19602390
- tnni4b.2 (troponin I4b, tandem duplicate 2): (Larval:Day 4, RNA in situ) PMID:19602390; (Larval:Protruding-mouth, RNA in situ) PMID:19602390
- unc45b (unc-45 myosin chaperone B): (Larval:Protruding-mouth, RNA in situ) PMID:17586488

Structure: levator arcus palatini
Mandibular muscle that inserts along the dorsolateral faces of the hyosymplectics.
Identifier: ZFA:0000384
Synonyms: levators arcus palatini
Parent terms: is a anatomical entity; is a mandibular muscle
